microRNA set: YTHDC1
Species: Homo sapiens
Database: miEAA, NPInter mature

microRNAs (55):
- hsa-miR-100-5p
- hsa-miR-101-3p
- hsa-miR-122-3p
- hsa-miR-129-2-3p
- hsa-miR-1324
- hsa-miR-141-3p
- hsa-miR-153-3p
- hsa-miR-154-3p
- hsa-miR-16-2-3p
- hsa-miR-187-3p
- hsa-miR-195-3p
- hsa-miR-200a-3p
- hsa-miR-2110
- hsa-miR-2115-3p
- hsa-miR-221-3p
- hsa-miR-222-3p
- hsa-miR-300
- hsa-miR-302a-3p
- hsa-miR-302b-3p
- hsa-miR-302d-3p
- hsa-miR-30a-3p
- hsa-miR-30b-3p
- hsa-miR-30c-1-3p
- hsa-miR-30d-3p
- hsa-miR-30e-3p
- hsa-miR-3126-3p
- hsa-miR-3148
- hsa-miR-3149
- hsa-miR-3164
- hsa-miR-3166
- hsa-miR-329-3p
- hsa-miR-330-3p
- hsa-miR-34a-3p
- hsa-miR-34c-3p
- hsa-miR-377-3p
- hsa-miR-381-3p
- hsa-miR-4328
- hsa-miR-448
- hsa-miR-449a
- hsa-miR-449b-3p
- hsa-miR-451a
- hsa-miR-485-3p
- hsa-miR-487a-3p
- hsa-miR-495-3p
- hsa-miR-517-5p
- hsa-miR-518c-3p
- hsa-miR-520f-3p
- hsa-miR-548p
- hsa-miR-558
- hsa-miR-5688
- hsa-miR-583
- hsa-miR-603
- hsa-miR-618
- hsa-miR-6884-5p
- hsa-miR-888-3p
